mandibulofacial dysostosis-microcephaly syndrome
Homo sapiens, GenCC gene-disease validity submissions

Identifier: MONDO:0012516

Genes (1):
- EFTUD2 (elongation factor Tu GTP binding domain containing 2): definitive (autosomal dominant, ClinGen) PMID:22305528 PMID:27899647; strong (autosomal dominant, Labcorp Genetics (formerly Invitae)) PMID:23879989 PMID:24470203; supportive (autosomal dominant, Orphanet) PMID:22305528 PMID:24999515; definitive (autosomal dominant, G2P) PMID:22305528 PMID:23188108; 1 more
